Organism: Gallus gallus
Source: Gene Ontology annotations
Aspect: biological process
Evidence codes: IEA electronic annotation

Genes annotated directly (1):
- SLC25A47 (solute carrier family 25 member 47): involved in, IEA

Further genes annotated to more specific terms (1):
SLC33A1

GO term: acetyl-CoA transport
The directed movement of acetyl-CoA into, out of or within a cell, or between cells, by means of some agent such as a transporter or pore. Acetyl-CoA is a derivative of coenzyme A in which the sulfhydryl group is acetylated; it is a metabolite derived from several pathways (e.g. glycolysis, fatty acid oxidation, amino-acid catabolism) and is further metabolized by the tricarboxylic acid cycle. It is a key intermediate in lipid and terpenoid biosynthesis.
Identifier: GO:0015876
Parent terms: is a fatty-acyl-CoA transport
Child terms with annotated genes: acetyl-CoA transmembrane transport (1)
